Relations of Homo sapiens PIGF in MSigDB transcription factor motif sets, through Pathway Commons

PIGF has its expression controlled by FOXO4; GABPA; GABPB2; NRF1.